GO term: regulation of chromosome segregation
Species: Caenorhabditis elegans
Database: Gene Ontology annotations
Description: Any process that modulates the frequency, rate or extent of chromosome segregation, the process in which genetic material, in the form of chromosomes, is organized and then physically separated and apportioned to two or more sets.
Identifier: GO:0051983
Parent terms: is a regulation of cell cycle process
Regulates: regulates chromosome segregation
Child terms with annotated genes: regulation of sister chromatid segregation (49); positive regulation of chromosome segregation (7); negative regulation of chromosome segregation (8); regulation of chromosome separation (28)
Aspect: biological process
Evidence codes: IMP mutant phenotype

Genes annotated directly (2):
- ima-2 (Importin subunit alpha-2): involved in, IMP PMID:12221121
- lmn-1 (Lamin-1): involved in, IMP PMID:11071918

Further genes annotated to more specific terms (58):
air-2, apc-1, apc-11, apc-2, atx-2, bir-1, bmk-1, bub-1, bub-3, csc-1, csnk-1, cul-2, cyb-3, czw-1, dpff-1, efa-6, elc-1, emb-27, emb-30, erh-2, etc-1, fzy-1, gfi-3, ham-3, knl-1,
knl-3, lcmt-1, let-526, mat-1, mat-3, mel-26, ndc-80, npp-5, pbrm-1, phf-10, pid-3, ppfr-1, ppk-1, rbx-1, rmif-2, rod-1, san-1, snfc-5, spdl-1, spt-16, such-1, swsn-1, swsn-2.2, swsn-3, swsn-4,
swsn-6, swsn-7, swsn-9, tofu-6, tost-1, zwl-1, zyg-1, zyg-11
